Negative Regulation of Programmed Necrotic Cell Death (GO:0062099)
Homo sapiens, Enrichr library GO Biological Process 2026

Set type: genes annotated to a Gene Ontology biological process
Resource: http://www.geneontology.org/

Genes (13):
RIPK1, CASP8, CASP2, SLC25A4, BIRC2, ARHGEF2, FZD9, TMEM215, ADPRS, PELI1, NUPR1, YBX3, BIRC3
